# positive regulation of miRNA metabolic process (GO:2000630)

Organism: Rattus norvegicus
Source: miEAA, GO Annotations indirect mature

microRNAs (4):
- rno-miR-146a-5p
- rno-miR-21-5p
- rno-miR-29a-3p
- rno-miR-9a-5p
